Hyperostosis-hyperphosphatemia syndrome
Homo sapiens, Enrichr library Rare Diseases AutoRIF ARCHS4 Predictions

Set type: genes associated with a disease
Resource: https://amp.pharm.mssm.edu/geneshot/

Genes (200):
CD24, ARHGEF38, CYP2S1, F11R, CDH1, SCG5, GLS, GTF2IP4, USH1C, ARHGEF12, CDH17, PPP2CB, CASR, INPP5J, SLC22A17, TUSC3, ARHGEF5, MYO1D, OLFM4, EPB41L3, LRIG1, ATP8B1, COBL, CEP126, RAB15,
KIF13B, EHF, AHCYL1, LGI2, ESRP1, TJP3, CDS1, DAB2IP, UNC13B, GMFB, UNC13A, GPX2, HEPH, FUT3, KNDC1, PARM1, CTBP2, CACNG7, AFDN, LRRN1, GOLM1, SLC7A3, DUSP16, AP1M2, HOOK1,
RCOR2, DLG3, CLDN2, B3GALT5, TMEM54, SEMA6A, EPCAM, SMIM22, WASF3, SALL2, SDK1, MYH14, SYT12, FAM3D, POGLUT2P1, OLFM2, AHCYL2, PHC1, IRF2BPL, CPE, EIF4G3, CFB, UGT8, ZBED10P, TSPAN8,
FOXH1, ARVCF, DPYSL3, EPB41L1, TM4SF4, PIGR, ZSCAN10, MAP7, CYSTM1, PTPRN2, CMTM4, GPRC5B, PODXL, TJP2, SEZ6L2, CDC42BPB, CFTR, ARHGAP35, CHGA, NHSL3, IRF6, WWC1, POU5F1, ZNF664, FXYD3,
GCNT3, DDR1, NLGN2, TSPAN1, PRR15L, ARFGEF3, MYO5B, SPOCK3, TM9SF3, DSG2, NEO1, KIF21A, PRSS8, GCM2, SLC4A4, RND2, FZD7, ATP9A, ADGRL1, CLDN6, CLDN8, CGN, TJP1, ANXA4, LIN28A,
SLC7A8, SHROOM3, RARRES2, CAPN5, PALM3, NFASC, PCDH1, ARHGEF35, CKMT1A, PAX1, GABRB3, SOX2, CKMT1B, ITM2C, B4GALNT3, MLEC, RAB3B, DMAC1P1, SEPHS1, TTC39A, RAPGEF5, IPMK, MUC13, SLC44A1, KIF5C,
PCSK2, SLC17A5, EPB41L4B, AGAP1, ATP1B1, CDC50B, MAPK8IP1, CORO2A, SPINT1, ENPP5, PAM, FAM131B, APP, BSPRY, KCNJ3, ELF3, TEAD2, HHLA1, TDRP, WASL, FBXO2, VRTN, KCNJ16, MAP6, TTR,
EPHA1, INPP5F, FBN3, SLC44A4, SCNN1A, SCG3, CTNND1, GRIK5, LGALS4, DYNLL2, SV2A, PLS1, TTBK1, CLDN7, TRIM71, HSD11B2, PTPRF, NCKAP1, GPC4, GNAS, EIF4E2P2, LRRC61, TCN1, ZNF302, KRT20
